Organism: Mus musculus
Source: miEAA, miRPathDB GO Biological process mature

microRNAs (2):
- mmu-miR-16-5p
- mmu-miR-3964

microRNA set: regulation of synaptic plasticity
